# Pitt-Hopkins syndrome

Organism: Homo sapiens
Source: GenCC gene-disease validity submissions

Genes (1):
- TCF4 (transcription factor 4): definitive (autosomal dominant, Ambry Genetics); definitive (autosomal dominant, ClinGen) PMID:17436254 PMID:17436255; strong (autosomal dominant, Labcorp Genetics (formerly Invitae)) PMID:18728071 PMID:22045651; supportive (autosomal dominant, Orphanet) PMID:22934316; 2 more

Identifier: MONDO:0012589
